# gnathodiaphyseal dysplasia

Organism: Drosophila melanogaster
Source: Alliance of Genome Resources disease annotations
Evidence codes: IEA electronic annotation

An osteochondrodysplasia characterized by cementoosseous lesions of the jawbones, bone fragility, bowing/cortical thickening of tubular bones, and diaphyseal sclerosis of long bones that has material basis in heterozygous mutation in the ANO5 gene on chromosome 11p14.3.

Associated genes (1):
- CG6938 (uncharacterized protein): implicated via orthology, IEA based on ANO5 (Hsa), Ano5 (Mmu)

Identifier: DOID:0111533
Synonyms: GDD; gnathodiaphyseal sclerosis; Levin syndrome 2; osteogenesis imperfecta, Levin type; osteogenesis imperfecta with unusual skeletal lesions
Parent terms: is a autosomal dominant disease; is a osteogenesis imperfecta; is a Jaw Abnormalities
